Therapeutic Target Database, successful target

Drugs by highest clinical status
Approved: Panobinostat (inhibitor); Vorinostat (inhibitor); Romidepsin (inhibitor)
Registered: HBI-8000 (modulator)
Phase 3: NVP-LAQ824 (inhibitor); SNDX-275 (inhibitor); ITF2357 (inhibitor)
Phase 2: Resminostat (inhibitor); Sodium butyrate (inhibitor); SB-623 (inhibitor); MGCD-0103 (inhibitor); Phenylbutyrate (inhibitor)
Phase 1/2: CHR-3996 (inhibitor)
Phase 1: SB-639 (inhibitor); RG-2833 (modulator); OBP-801 (inhibitor)
Patented: PMID29671355-Compound-42 (inhibitor); PMID28092474-Compound-33d (inhibitor); PMID28092474-Compound-32u (inhibitor); PMID28092474-Compound-33a (inhibitor); PMID28092474-Compound-32a (inhibitor); PMID28092474-Compound-32j (inhibitor); PMID28092474-Compound-32z (inhibitor); PMID28092474-Compound-32g (inhibitor); PMID28092474-Compound-34c (inhibitor); PMID28092474-Compound-32x (inhibitor); PMID28092474-Compound-33b (inhibitor); PMID28092474-Compound-32b (inhibitor); PMID28092474-Compound-32o (inhibitor); PMID28092474-Compound-33g (inhibitor); PMID28092474-Compound-33j (inhibitor); PMID28092474-Compound-33p (inhibitor); PMID28092474-Compound-33m (inhibitor); PMID28092474-Compound-32v (inhibitor); PMID29671355-Compound-24 (inhibitor); PMID28092474-Compound-34b (inhibitor); PMID28092474-Compound-33e (inhibitor); PMID28092474-Compound-32t (inhibitor); PMID28092474-Compound-32c (inhibitor); PMID28092474-Compound-33i (inhibitor); PMID28092474-Compound-32r (inhibitor); PMID28092474-Compound-32h (inhibitor); PMID29671355-Compound-65a (inhibitor); PMID28092474-Compound-32y (inhibitor); PMID28092474-Compound-33h (inhibitor); PMID29671355-Compound-38a (inhibitor); PMID28092474-Compound-33f (inhibitor); Diaryl amine derivative 3 (inhibitor); PMID28092474-Compound-33c (inhibitor); PMID29671355-Compound-39 (inhibitor); PMID29671355-Compound-19 (inhibitor); PMID28092474-Compound-32e (inhibitor); PMID28092474-Compound-32m (inhibitor); PMID28092474-Compound-32p (inhibitor); PMID28092474-Compound-32d (inhibitor); PMID28092474-Compound-32n (inhibitor); PMID28092474-Compound-33k (inhibitor); PMID28092474-Compound-32k (inhibitor); PMID28092474-Compound-34a (inhibitor); Isosteric imidazolyl pyrimidine derivative 1 (inhibitor); PMID29671355-Compound-22 (inhibitor); PMID29671355-Compound-26 (inhibitor); PMID28092474-Compound-33o (inhibitor); PMID28092474-Compound-32f (inhibitor); Diaryl amine derivative 2 (inhibitor); PMID28092474-Compound-33l (inhibitor); PMID28092474-Compound-32i (inhibitor); PMID28092474-Compound-32q (inhibitor); PMID29671355-Compound-18 (inhibitor); PMID29671355-Compound-57 (inhibitor); PMID29671355-Compound-27 (inhibitor); PMID28092474-Compound-32l (inhibitor); PMID28092474-Compound-32s (inhibitor); PMID29671355-Compound-38b (inhibitor); PMID29671355-Compound-28 (inhibitor); PMID29671355-Compound-59 (inhibitor)
Patented: PMID29671355-Compound-55 (inhibitor); PMID29671355-Compound-73 (inhibitor); PMID29671355-Compound-13 (inhibitor); PMID29671355-Compound-11 (inhibitor); PMID29671355-Compound-9 (inhibitor); PMID29671355-Compound-8 (inhibitor); PMID29671355-Compound-61 (inhibitor); PMID29671355-Compound-23 (inhibitor); PMID29671355-Compound-44 (inhibitor); PMID29671355-Compound-56 (inhibitor); PMID29671355-Compound-67 (inhibitor); PMID29671355-Compound-31 (inhibitor); PMID29671355-Compound-21 (inhibitor); PMID29671355-Compound-62 (inhibitor); PMID29671355-Compound-43 (inhibitor); PMID29671355-Compound-25 (inhibitor)
Discontinued in Phase 2: AN-9 (inhibitor); Tacedinaline (inhibitor)
Discontinued in Phase 1: Pyroxamide (inhibitor)
Preclinical: M-carboxycinnamic acid bishydroxamide (inhibitor); HC-Toxin (inhibitor); SK-7068 (inhibitor); Scriptaid (inhibitor); 4SC-202 (inhibitor); Chlamydocin (inhibitor); SK-7041 (inhibitor); Depudecin (inhibitor)
Terminated: Oxamflatin (inhibitor)
Investigative: 6-(3-Benzoyl-ureido)-hexanoic acid hydroxyamide (inhibitor); N,8-dihydroxy-8-(naphthalen-2-yl)octanamide (inhibitor); N-hydroxy-5-(pyridin-3-yl)thiophene-2-carboxamide (inhibitor); N-hydroxy-8-oxo-8-(pyridin-3-yl)octanamide (inhibitor); NSC-746457 (inhibitor); 4-Benzenesulfonylamino-N-hydroxy-benzamide (inhibitor); N-hydroxy-7-(naphthalen-2-yl)-7-oxoheptanamide (inhibitor); 4-tert-butyl-N-hydroxybenzamide (inhibitor); N-hydroxy-7-(naphthalen-2-yloxy)heptanamide (inhibitor); 8-(3-Benzoyl-ureido)-octanoic acid hydroxyamide (inhibitor); N-hydroxy-8-(naphthalen-2-yl)non-8-enamide (inhibitor); N-hydroxy-5-(pyridin-2-yl)thiophene-2-carboxamide (inhibitor); N-hydroxy-5-phenylthiophene-2-carboxamide (inhibitor); Azithromycin-N-benzyltriazolyldecahydroxamic Acid (inhibitor); 7-(4-(dimethylamino)phenoxy)-N-hydroxyheptanamide (inhibitor); 8-(biphenyl-4-yl)-N-hydroxy-8-oxooctanamide (inhibitor); N-hydroxy-5-(pyridin-4-yl)thiophene-2-carboxamide (inhibitor); Gymnochrome E (inhibitor); N-hydroxy-8-(naphthalen-2-yl)oct-7-enamide (inhibitor); N-hydroxybenzo[b]thiophene-2-carboxamide (inhibitor); 7-(1H-indol-5-yloxy)-N-hydroxyheptanamide (inhibitor); 8-(4-bromophenyl)-N-hydroxy-8-oxooctanamide (inhibitor); N-hydroxy-7-(4-methoxyphenyl)-7-oxoheptanamide (inhibitor); N-hydroxy-8-(2-methoxyphenyl)-8-oxooctanamide (inhibitor); N-hydroxy-6-oxo-6-phenylhexanamide (inhibitor); N-hydroxy-8-(naphthalen-2-yl)octanamide (inhibitor); ADS-102550 (inhibitor); N-hydroxy-8-(4-methoxyphenyl)-8-oxooctanamide (inhibitor); N-(2-aminophenyl)-4-(chroman-3-ylmethyl)benzamide (inhibitor); N-hydroxy-2,2'-bithiophene-5-carboxamide (inhibitor); ADS-100380 (inhibitor); N-hydroxy-7-oxo-7-phenylheptanamide (inhibitor); 7-(3-Benzoyl-ureido)-heptanoic acid hydroxyamide (inhibitor); SK-683 (inhibitor); N-hydroxy-9-oxo-9-phenylnonanamide (inhibitor); N-Hydroxy-N'-(4-methylphenyl)octanediamide (inhibitor); N-(2,3-Dimethylphenyl)-N'-hydroxyoctanediamide (inhibitor); N-(2-aminophenyl)quinoxaline-6-carboxamide (inhibitor); 7-Biphenyl-4-yl-heptanoic acid hydroxyamide (inhibitor); N-(2-Ethylphenyl)-N'-hydroxyoctanediamide (inhibitor); 8-(Biphenyl-4-yloxy)-2-oxo-octanoic acid (inhibitor); 1,1,1-Trifluoro-8-phenoxy-octan-2-one (inhibitor); 7-(Biphenyl-4-yloxy)-heptanoic acid hydroxyamide (inhibitor); N-(2,4-Dimethylphenyl)-N'-hydroxyoctanediamide (inhibitor); 7-Phenoxy-heptanoic acid hydroxyamide (inhibitor); 1,1,1-Trifluoro-8-(4-phenoxy-phenoxy)-octan-2-one (inhibitor); 6-(9H-carbazol-9-yl)-N-hydroxyhexanamide (inhibitor); Desclasinose Azithromycinarylalkyl Hydroxamate (inhibitor); N-(4-Ethylphenyl)-N'-hydroxyoctanediamide (inhibitor); N-(3,5-Dimethylphenyl)-N'-hydroxyoctanediamide (inhibitor); N1-(biphenyl-3-yl)-N8-hydroxyoctanediamide (inhibitor); N-(2,5-Dimethylphenyl)-N'-hydroxyoctanediamide (inhibitor); Azithromycin-N-benzyltriazolyloctahydroxamic Acid (inhibitor); N-(4-hydroxybiphenyl-3-yl)benzamide (inhibitor); AZUMAMIDE E (inhibitor); Azithromycin-N-benzyltriazolylnonahydroxamic Acid (inhibitor); N-Hydroxy-N'-(3-methylphenyl)octanediamide (inhibitor); 8-Phenyl-octanoic acid hydroxyamide (inhibitor); Azithromycin-N-benzyltriazolylhexahydroxamic Acid (inhibitor); N-(3-Ethylphenyl)-N'-hydroxyoctanediamide (inhibitor)
Investigative: N-(3,4-Dimethylphenyl)-N'-hydroxyoctanediamide (inhibitor); N-Hydroxy-N'-(4-methoxyphenyl)octanediamide (inhibitor); AZUMAMIDE B (inhibitor); 8-(Biphenyl-3-yloxy)-1,1,1-trifluoro-octan-2-one (inhibitor); Azithromycinarylalkylhydroxamic Acid (inhibitor); N-Hydroxy-N'-(2-methylphenyl)octanediamide (inhibitor); nexturastat A (inhibitor); AZUMAMIDE C (inhibitor); N-(2,6-Dimethylphenyl)-N'-hydroxyoctanediamide (inhibitor); N1-hydroxy-N8-(4-phenylthiazol-2-yl)octanediamide (inhibitor); LARGAZOLE (inhibitor); Cyclo(-L-Am7(S2Py)-L-A1in-L-Ala-D-Pro-) (inhibitor); 7-mercapto-N-(4-phenylthiazol-2-yl)heptanamide (inhibitor); Cyclo(-L-Am7(S2Py)-D-A1in-L-Ala-D-Pro-) (inhibitor); Cyclo(-L-Am7(S2Py)-A2in-L-Ala-D-Pro-) (inhibitor); Cyclo(-L-Am7(S2Py)-Aib-L-Ph5-D-Pro-) (inhibitor); Cyclo(-L-Am7(S2Py)-D-2MePhe-L-Ala-D-Pro-) (inhibitor); N1-(biphenyl-4-yl)-N8-hydroxyoctanediamide (inhibitor); N-(2-aminophenyl)nicotinamide (inhibitor); Cyclo(-L-Am7(S2Py)-Aib-L-Ser(Bzl)-D-Pro-) (inhibitor); Cyclo(-L-Am7(S2Py)-Aib-L-Phg-D-Pro-) (inhibitor); N-(4-aminobiphenyl-3-yl)nicotinamide (inhibitor); Cyclo(-L-Am7(S2Py)-Aib-L-Ala-D-Tic-) (inhibitor); N-(2-amino-5-(thiophen-2-yl)phenyl)nicotinamide (inhibitor); Cyclo(-L-Am7(S2Py)-Aib-L-Ala-D-Pro-) (inhibitor); Cyclo(-L-Am7(S2Py)-Aib-L-Ser-D-Pro-) (inhibitor); Cyclo(-L-Am7(S2Py)-Aib-L-Ph4-D-Pro-) (inhibitor); N-(2-aminophenyl)-4-methoxybenzamide (inhibitor); Cyclo(-L-Am7(S2Py)-L-2MePhe-L-Ala-D-Pro-) (inhibitor); Cyclo(-L-Am7(S2Py)-Aib-L-Phe-D-Pro-) (inhibitor); 4-Phenylbutyrohydroxamic acid (inhibitor); 8-Oxo-8-phenyl-octanoic acid hydroxyamide (inhibitor); ST-3050 (inhibitor); Octanedioic acid bis-hydroxyamide (inhibitor); ST-2986 (inhibitor); 9,9,9-Trifluoro-8-oxo-nonanoic acid phenylamide (inhibitor); 7-Mercapto-heptanoic acid phenylamide (inhibitor); 6-benzenesulfinylhexanoic acid hydroxamide (inhibitor); N-(2-Mercapto-ethyl)-N'-phenyl-succinamide (inhibitor); 7-Mercapto-heptanoic acid biphenyl-4-ylamide (inhibitor); N-Hydroxy-4-phenylacetylamino-benzamide (inhibitor); 6-(2-Bromo-acetylamino)-hexanoic acid phenylamide (inhibitor); N-Hydroxy-4-(phenylacetylamino-methyl)-benzamide (inhibitor); 7-(Biphenyl-4-yloxy)-1-oxazol-2-yl-heptan-1-one (inhibitor); Octanedioic acid hydroxyamide pyridin-4-ylamide (inhibitor); N-(6-Mercapto-hexyl)-benzamide (inhibitor); 4-Hydroxy-N-(5-hydroxycarbamoyl-pentyl)-benzamide (inhibitor); N-Hydroxy-4-((R)-2-phenyl-butyrylamino)-benzamide (inhibitor); 6-benzenesulfonylhexanoic acid hydroxamide (inhibitor); 9-(Biphenyl-4-yloxy)-1,1,1-trifluoro-nonan-2-one (inhibitor); Thioacetic acid S-(6-phenylcarbamoyl-hexyl) ester (inhibitor); 4-Butyrylamino-N-hydroxy-benzamide (inhibitor); 7-(Naphthalen-2-yloxy)-1-oxazol-2-yl-heptan-1-one (inhibitor); 7-Mercapto-heptanoic acid biphenyl-3-ylamide (inhibitor); 5-(4-hydroxyphenyl)-3H-1,2-dithiole-3-thione (inhibitor); N-Hydroxy-4-(2-phenyl-butyrylamino)-benzamide (inhibitor); 4-Dimethylamino-N-(6-mercapto-hexyl)-benzamide (inhibitor); 7-Mercapto-heptanoic acid pyridin-3-ylamide (inhibitor); 6-Phenoxy-hexane-1-thiol (inhibitor); 4-Benzoylamino-N-hydroxy-benzamide (inhibitor)
Investigative: 4-Chloro-N-(5-hydroxycarbamoyl-pentyl)-benzamide (inhibitor); 8-(Biphenyl-4-yloxy)-1,1,1-trifluoro-octan-2-one (inhibitor); 7-(Biphenyl-3-yloxy)-1-oxazol-2-yl-heptan-1-one (inhibitor); 6-Mercapto-hexanoic acid phenylamide (inhibitor); Cyclostellettamine derivative (inhibitor); N-(5-Hydroxycarbamoyl-pentyl)-4-nitro-benzamide (inhibitor); 5-Mercapto-pentanoic acid phenylamide (inhibitor); Octanedioic acid hydroxyamide pyridin-2-ylamide (inhibitor); N-(2-Mercapto-ethyl)-N'-phenyl-oxalamide (inhibitor); 2-(methylsulfonylthio)ethyl 2-propylpentanoate (inhibitor); (E)-8-Biphenyl-4-yl-1-oxazol-2-yl-oct-7-en-1-one (inhibitor); N-Hydroxy-4-((S)-2-phenyl-butyrylamino)-benzamide (inhibitor); N-Hydroxy-4-(3-phenyl-propionylamino)-benzamide (inhibitor); N-Hydroxy-4-(5-phenyl-pentanoylamino)-benzamide (inhibitor); 8-Oxo-8-phenyl-octanoic acid (inhibitor); N-Hydroxy-4-(4-phenyl-butyrylamino)-benzamide (inhibitor); 6-phenylsulfanylhexanoic acid hydroxamide (inhibitor); ST-2987 (inhibitor); 7-Mercapto-heptanoic acid quinolin-3-ylamide (inhibitor); 5-(4-Chloro-phenyl)-pentanoic acid hydroxyamide (inhibitor); 8-Mercapto-octanoic acid phenylamide (inhibitor); N-(6-Hydroxycarbamoyl-hexyl)-benzamide (inhibitor); 7-(Biphenyl-4-yloxy)-1,1,1-trifluoro-heptan-2-one (inhibitor); 7-Mercapto-heptanoic acid benzothiazol-2-ylamide (inhibitor); N-Hydroxy-4-(pentanoylamino-methyl)-benzamide (inhibitor); PSAMMAPLIN A (inhibitor)

Function: Gives a tag for epigenetic repression and plays an important role in transcriptional regulation, cell cycle progression and developmental events. Histone deacetylases act via the formation of large multiprotein complexes. Deacetylates SP proteins, SP1 and SP3, and regulates their function. Component of the BRG1-RB1-HDAC1 complex, which negatively regulates the CREST-mediated transcription in resting neurons. Upon calcium stimulation, HDAC1 is released from the complex and CREBBP is recruited, which facilitates transcriptional activation. Deacetylates TSHZ3 and regulates its transcriptional repressor activity. Deacetylates 'Lys-310' in RELA and thereby inhibits the transcriptional activity of NF-kappa-B. Deacetylates NR1D2 and abrogates the effect of KAT5-mediated relieving of NR1D2 transcription repression activity. Component of a RCOR/GFI/KDM1A/HDAC complex that suppresses, via histone deacetylase (HDAC) recruitment, a number of genes implicated in multilineage blood cell development. Involved in CIART-mediated transcriptional repression of the circadian transcriptional activator: CLOCK-ARNTL/BMAL1 heterodimer. Required for the transcriptional repression of circadian target genes, such as PER1, mediated by the large PER complex or CRY1 through histone deacetylation. Responsible for the deacetylation of lysine residues on the N-terminal part of the core histones (H2A, H2B, H3 and H4).
EC number: EC 3.5.1.98
Class: Carbon-nitrogen hydrolase
Synonyms: RPD3L1; HD1
Gene: HDAC1
Target: Histone deacetylase 1 (HDAC1)
